# Mlc iModulon

Organism: Escherichia coli K-12 MG1655
Source: iModulonDB, dataset precise815
Method: independent component analysis of an RNA expression compendium
Expression variance explained: 0.13%

Member genes:
- ptsG (b1101): glucose-specific PTS enzyme IIBC component [Carbohydrate transport and metabolism]
- dhaM (b1198): dihydroxyacetone kinase subunit M [Carbohydrate transport and metabolism]
- dhaL (b1199): dihydroxyacetone kinase subunit L [Function unknown]
- dhaK (b1200): dihydroxyacetone kinase subunit K [Carbohydrate transport and metabolism]
- manX (b1817): mannose-specific PTS enzyme IIAB component [Carbohydrate transport and metabolism]
- manY (b1818): mannose-specific PTS enzyme IIC component [Carbohydrate transport and metabolism]
- manZ (b1819): mannose-specific PTS enzyme IID component [Carbohydrate transport and metabolism]
- ptsI (b2416): PTS enzyme I [Carbohydrate transport and metabolism]
- galP (b2943): galactose:H(+) symporter [Amino acid transport and metabolism]
- mtlA (b3599): mannitol-specific PTS enzyme IICBA component [Carbohydrate transport and metabolism]
- mtlD (b3600): mannitol-1-phosphate 5-dehydrogenase [Carbohydrate transport and metabolism]
- mtlR (b3601): transcriptional repressor MtlR [Transcription]

Regulator: Mlc and Crp
Category: Carbon Metabolism
Overlap with the known regulon: precision 42%, recall 50%
